Organism: Homo sapiens
Source: DisGeNET, curated associations
Class: Disease or Syndrome

Associated genes (5):
- SOD1 (superoxide dismutase 1): score 0.35; CTD; 1 papers
- SPG7 (SPG7 matrix AAA peptidase subunit, paraplegin): score 0.30; ORPHANET; 1 papers
- VIM (vimentin): score 0.30; CTD; 1 papers
- PNPLA6 (patatin like domain 6, lysophospholipase): score 0.30; CTD; 2 papers
- PRDX3 (peroxiredoxin 3): score 0.30; CTD; 1 papers

Disease: Lateral Sclerosis
UMLS: C0154682
